# GPI-linked ephrin receptor activity

Organism: Macaca mulatta
Source: Gene Ontology annotations
Aspect: molecular function
Evidence codes: IEA electronic annotation

Combining with a GPI-anchored ephrin to initiate a change in cell activity.

Genes annotated directly: enables, IEA (4):
EPHA3, EPHA4, EPHA8, EPHA7

Identifier: GO:0005004
Synonyms: GPI-linked Eph receptor activity
Parent terms: is a ephrin receptor activity
